Organism: Homo sapiens
Source: Enrichr library BioPlex 2017
Set type: proteins that physically interact with the named protein or belong to its complex
Resource: http://bioplex.hms.harvard.edu/

Genes (12):
- ZNF550 (zinc finger protein 550)
- FGF3 (fibroblast growth factor 3)
- FGF8 (fibroblast growth factor 8)
- NOP53 (NOP53 ribosome biogenesis factor)
- WDR46 (WD repeat domain 46)
- NXF2 (nuclear RNA export factor 2)
- ZNF512 (zinc finger protein 512)
- ZBTB38 (zinc finger and BTB domain containing 38)
- RPL18A (ribosomal protein L18a)
- ZNF324B (zinc finger protein 324B)
- ZSCAN31 (zinc finger and SCAN domain containing 31)
- RPS14 (ribosomal protein S14)

Set: YTHDC2
